Organism: Homo sapiens
Source: Enrichr library Rummagene signatures
Set type: gene sets mined from supplementary tables of open-access papers
Resource: https://rummagene.com/

Labelled down (170):
CAVIN1, E2F7, ELK3, ERF, ESR1, ESYT1, FDX1, FZD2, GATA2, GGNBP2, GHSR, GLO1, GRIN2A, GSPT1, HAP1, HEYL, HGS, HIF1A, HMG20B, HMGA1, HNRNPAB, HNRNPC, HNRNPCL1, HNRNPCL2, HNRNPCL4,
HNRNPR, HNRNPUL1, HSPA8, IARS1, IGF2, INPPL1, INSM1, IRAK1, IRF7, JUN, JUP, KCNA3, KIAA0232, LAMA2, LDHA, LMNA, LSM14A, LUC7L2, MAP3K5, MECP2, MECR, MED1, MED12, MED31, MKNK2,
MMP2, MNDA, MORF4L2, MPZL1, MSX2, MUC1, MYBBP1A, MYD88, MYO1C, NAALADL2, NEUROD1, NOTCH3, NPNT, NR1H2, NR1H4, NSD3, NUCLEOLIN, NUP88, PARP10, PAWR, PBX1, PGD, PIM1, PINK1, PIP4P2,
PKHD1, PLA2G10, POLD1, POLD4, POLR2H, PRLR, PRRC2A, PRRX1, PSMB10, PSMD2, PSMD3, PTPN22, PYHIN1, RAB11B, RAB27A, RAB2A, RALA, RALY, REL, RELA, RNF144A, RNF40, RPS2, RPS23, RUNX1,
S1PR3, SAFB, SAP18, SDF2, SELENOT, SEMA3E, SETD7, SFPQ, SFRP5, SHROOM3, SIX2, SKP1, SLC4A2, SLC9A1, SMAD1, SMAD6, SMARCA4, SMO, SNCA, SNRNP70, SNRPN, SNURF, SNX6, SOD2, SPOP,
SRCAP, SREBF2, SRPK1, SSB, SYNPO, SYT13, SZT2, TACO1, TADA3, TAF11, TANK, TAPBP, TCF3, TCIRG1, TFE3, TGIF2, THOC5, THUMPD3, TICAM1, TM9SF1, TMEM203, TMEM45B, TNIP1, TP53INP2, TRADD,
TRAF7, TRIM32, TRIM38, TRPV4, TTLL3, UBA7, USP11, USP16, VPS72, WDR1, WWC1, XRCC6, YAP1, YWHAQ, ZC3H12A, ZMIZ2, ZNF207, ZNF524, ZNF593, ZNF598

Set: PMC6547541-13059 2019 1713 MOESM2 ESM.xlsx-Betw DN-Unnamed 37
Study: PMC6547541
